encephalomyelitis
Homo sapiens, Rat Genome Database disease ontology annotations

A general term indicating inflammation of the BRAIN and SPINAL CORD, often used to indicate an infectious process, but also applicable to a variety of autoimmune and toxic-metabolic conditions. There is significant overlap regarding the usage of this term and ENCEPHALITIS in the literature.

Identifier: DOID:640
Synonyms: encephalitis &/or myelitis; inflammatory encephalomyelitis; myeloencephalitis
Parent terms: is a central nervous system disease; is a Inflammation
Child terms with annotated genes: acute disseminated encephalomyelitis (5); chronic fatigue syndrome (15); Experimental Autoimmune Encephalomyelitis (166)
Evidence codes: IEP expression pattern; ISO sequence orthology; ISS sequence or structural similarity

Genes annotated directly (6):
- B2M (beta-2-microglobulin): IEP PMID:1402029; ISO PMID:22335434
- TNF (tumor necrosis factor): ISO PMID:9736027
- CNP (2',3'-cyclic nucleotide 3' phosphodiesterase): ISO PMID:18466224
- IKZF4 (IKAROS family zinc finger 4): ISS from MouseDO
- SPP1 (secreted phosphoprotein 1): ISO PMID:11721059
- MIR155 (microRNA 155): severity, ISO PMID:27604627

Further genes annotated to more specific terms (172):
A2M, ADAM17, ADAM8, AIF1, AKAP12, ALOX15, AMIGO2, ANXA1, APOE, AQP4, B4GALT6, BDNF, C3, C6, CACNA1B, CASP3, CASP8, CASP9, CAV3, CBLB, CCL1, CCL11, CCL2, CCL24, CCL3,
CCL5, CCR1, CCR2, CCR3, CCR5, CD28, CD4, CD80, CD86, CIITA, COMT, CPB2, CSPG4, CTLA4, CTSC, CTSS, CX3CL1, CX3CR1, CXCL9, CXCR2, CXCR3, DAB2, DISC1, DLK1, DLL1,
DLL4, DUSP10, ENTPD1, EPO, ERN1, ESR2, FASLG, FCGR2A, FGF2, FLT1, FOXO3, GHRH, GHRL, GJC2, GLI1, GLUD1, GPX3, HAVCR2, HLA-DQA1, HLA-DQB1, HLA-DRA, HLA-DRB1, HLA-DRB5, HMGCR, IFNB1,
IFNG, IGF1, IL10, IL10RA, IL12A, IL12B, IL13, IL16, IL17A, IL18, IL18R1, IL1RN, IL21, IL21R, IL22, IL27, IL2RA, IL32, IL4, IL6, ITGA4, JAG1, JAK2, JAK3, KDR,
KIR3DS1, KIT, LRP1, LTA, MAG, MAPT, MBP, MDK, MIR146A, MIR23B, MMP2, MMP7, MMP9, MOBP, MOG, MT1E, MT1X, MT2A, MT3, NCAM1, NEFH, NEFL, NFE2L2, NGF, NGFR,
NOS2, NR1H2, NR3C1, NTRK1, OLIG1, OLIG2, PDCD1, PDGFB, PDGFRA, PDGFRB, PIK3CG, PLP1, PPARA, PRF1, PRKAA1, PTGS1, PTGS2, PTN, QKI, RANGRF, REN, RHOA, SERPINE1, SERPINF1, SHH,
SIGMAR1, SIRT1, SLC6A4, SLPI, SNCB, SRSF9, STAT1, STAT3, STAT4, TBX21, TGFB1, TGFB2, TIMP3, TLR2, TLR4, TRPC6, VCAM1, VDR, VEGFA, VIP, XBP1, ZC3H12A
